# TG(16:0/18:2(9Z,12Z)/18:2(9Z,12Z))[iso3]

Organism: Homo sapiens
Source: Harmonizome dataset HMDB Metabolites of Enzymes
Set type: metabolite
Association: protein-metabolite associations by manual literature curation
Measurement: association by literature curation

Genes (30):
- APOC2 (apolipoprotein C2)
- CEL (carboxyl ester lipase)
- CES1 (carboxylesterase 1)
- CPT1A (carnitine palmitoyltransferase 1A)
- CPT1B (carnitine palmitoyltransferase 1B)
- CPT2 (carnitine palmitoyltransferase 2)
- DGAT1 (diacylglycerol O-acyltransferase 1)
- DGAT2 (diacylglycerol O-acyltransferase 2)
- GPAT3 (glycerol-3-phosphate acyltransferase 3)
- LIPA (lipase A, lysosomal acid type)
- LIPC (lipase C, hepatic type)
- LIPE (lipase E, hormone sensitive type)
- LIPF (lipase F, gastric type)
- LIPG (lipase G, endothelial type)
- LPL (lipoprotein lipase)
- MGLL (monoglyceride lipase)
- MOGAT1 (monoacylglycerol O-acyltransferase 1)
- MOGAT2 (monoacylglycerol O-acyltransferase 2)
- MOGAT3 (monoacylglycerol O-acyltransferase 3)
- MTTP (microsomal triglyceride transfer protein)
- P4HB (prolyl 4-hydroxylase subunit beta)
- PLB1 (phospholipase B1)
- PLIN4 (perilipin 4)
- PNLIP (pancreatic lipase)
- PNLIPRP1 (pancreatic lipase related protein 1)
- PNLIPRP2 (pancreatic lipase related protein 2 (gene/pseudogene))
- PNLIPRP3 (pancreatic lipase related protein 3)
- PNPLA2 (patatin like domain 2, triacylglycerol lipase)
- PNPLA3 (patatin like domain 3, 1-acylglycerol-3-phosphate O-acyltransferase)
- PNPLA4 (patatin like domain 4, phospholipase and triacylglycerol lipase)

Link: http://www.hmdb.ca/metabolites/HMDB05390
